Organism: Mus musculus (genes given as human orthologs)
Source: Harmonizome dataset JASPAR Predicted Mouse Transcription Factor Targets 2025
Set type: transcription factor
Association: target gene-transcription factor associations predicted using known transcription factor binding site motifs
Measurement: association by computational motif search

Genes (2500):
SYCP3, PRAMEF7, VN1R5, SPIN2B, H2AL3, KRTAP4-5, OR4C15, DEFA6, CLDN34, EIF1AY, MRGPRX1, PRL, OR5P2, ALYREF, MAGEA10, MSANTD5, KLK1, OR2AG2, RBMY1D, OR8K3, TAS2R14, SPOP, IFNA7, OR5B3, OR4A16,
CSTA, KRTAP4-3, CWC22, LOC107987479, SERPINA3, ZNF34, CHIA, CYP3A5, PCDHB5, ZNF429, PRSS2, SULT2A1, OR8G5, KLRC1, OR10AG1, SSX4B, OR14C36, SERPINB9, SPATA31F1, LY6S, KRTAP10-11, SERPINA1, OR4C46, OR10H2, OR5H15,
POTEA, ZNF845, FBXW12, S100A9, OR5AN1, RNASE3, SERPINB3, LILRB5, OR7G1, CES2, OR7E24, OR14A2, FAM9B, OR8K5, HSD3B1, GZMB, H2AB2, GSDMC, GBP6, UGT1A7, FPR2, OR4B1, TCL1B, OR10G9, OR2T5,
TAS2R13, SLC22A9, PHF11, CXXC1, REG1B, OR2Y1, CD200R1, HAVCR1, OAS1, CYP4F12, OR8D1, OR5AC2, ZNF780A, DQX1, LY6L, CYP2A7, CD300LF, MMP1, OR2AK2, PCDHB4, ADAM20, BHMT, OR7D4, CES3, VN1R4,
SLC38A1, APOL3, OR2H1, ERMARD, FAIM, ZNF233, DAND5, OR10A3, GSDMA, OR5T2, FUNDC2, DSG1, OR2AJ1, KRTAP13-3, KLRB1, DCAF8L1, OBP2B, ENTPD4, TTR, IDS, H2BC13, GAL3ST3, SIRPB1, UBL4A, FEM1C,
BCL2A1, SLCO1A2, NLRP4, DMTF1, RDH16, CES1, NAT8, POLR1A, NOL6, FAM111A, PRR23B, GLYAT, NAALADL1, CBX7, OR8B3, CUL1, OR8H3, PRKCSH, KRTAP3-3, H4C15, OR51T1, MNDA, TAS2R46, GALNT5, MSGN1,
OR4K15, TAS2R10, SPINK13, PVRIG, AOC1, RORA, BGLAP, BUB1B-PAK6, SERPINB1, ISOC2, EQTN, OR51V1, EIF4A3, CD209, SGPP2, OR8U3, SPCS3, SAXO1, CAMKV, CACNA2D4, CCM2, RTP3, IL4R, PLSCR1, NPAS1,
CFAP36, CMC4, FAM236B, PRDX5, OR6C76, OR3A1, CPB1, UCHL3, FLG, ZNF724, CSRP1, RIMBP2, ENTHD1, ACKR4, AKAP4, NFATC2, TP53RK, KANSL1, CA13, RNF113A, HAT1, TCP10L, SLC48A1, OR11A1, OR11H7,
BPIFC, CCDC124, ADAM2, CDON, DPP9, EGFL7, MAGEB6, FAM107B, NLRP12, ABCB1, POLL, CLEC1A, GLYATL3, TES, RSU1, NLRP9, OR56B1, C1R, SCGB2A1, TSPAN32, CNNM1, CCDC148, DEFB132, SLC25A10, CCL23,
OR7A17, PTCHD3, OR4X2, SERPINA2, SLC28A2, MS4A6A, AADACL4, OR5D3, DNAH7, HBQ1, CD300C, PNKD, IFNL2, MTO1, ENO1, CIMIP4, TGIF2LY, KRTAP4-1, ZNF358, EDEM2, CENPO, MYL2, DCAF8, ANTXRL, OR5AL1,
PCDHA4, ADIPOQ, CATSPERT, OR7G2, STK4, CHTOP, OR5K3, PCIF1, OR10X1, TCEA1, NDUFA3, CCDC174, THG1L, SPINK9, STK24, CHURC1, CHURC1-FNTB, CLEC6A, NT5C1B-RDH14, IL20RB, DYNLT2, CPA4, PHACTR4, OR13F1, TAS2R39,
CATSPERG, SLCO2A1, ZYG11B, CNTRL, HBZ, SGO2, TNFRSF10D, PRDM13, NEK4, EXOSC2, IL36R, OR11H6, PKD1L1, OBSCN, ZNF395, CSNK1A1, GANC, BSPH1, RHOBTB1, IFIT1B, CACNG1, DNAJA4, VPREB1, MRPS35, RPP38,
CLEC4C, CHDH, IL17RB, SAP18, UMOD, PM20D1, TPGS1, TPO, COLEC11, WDR77, GLI3, OR5D18, MPZ, KIR2DL4, TUBB, OR6C65, DCUN1D1, RBM7, CYFIP1, PDCL3, KIF4B, ATRN, DNAAF9, CLEC10A, ANO1,
TXNL4B, ADH7, ZNF510, OR6C70, TSSK4, OR5L1, TET1, CDH17, PSMD12, SERPINB6, TNNI3, AFG2B, CDK2AP1, DDX18, DPCD, BIN1, ARMCX5-GPRASP2, FRMD7, ERCC1, MAP1S, CES5A, PER2, MAP7D2, IRGM, RCAN1,
NWD1, CCR3, ERLIN2, DUSP12, GZMK, ADD2, C4A, GPR142, PDZD2, MAP10, CIMIP2C, FGF4, OR8D2, FMR1NB, PWWP3B, DMBT1, ZIK1, PDHA2, GPNMB, RAET1E, LOC105378220, H2BC11, ZXDC, GAPDH, TUBA3C,
SCRG1, C1RL, UBE2Z, CD52, POLK, OR5P3, TCF7L2, DEPTOR, BEX4, OR4C11, FLT4, RNF19A, ATXN3, OR6A2, CDC14A, LIPK, ATP6V1B1, TTC36, TRIP10, PLA2G1B, TRMU, LLGL1, TMEM116, HAMP, CCL21,
FZR1, FKBP1B, IPO7, B3GAT2, LOC112694756, IRAK3, OR5AP2, KNSTRN, PKP4, ACAA1, CELF2, AGTR1, TMEM17, C5, FIBP, PCBD2, SPAG11A, CCDC182, CCL27, SLC25A13, FITM1, OR52E6, PROM2, FRRS1L, GFRAL,
IL22, TRIM43B, HOXB1, DEFB128, FYB2, ACD, PDPK1, KCNMB1, MAP2K5-DT, SELENBP1, LUM, ERRFI1, OR6C1, H2BC4, AKR1B10, PLXNA2, CAPZA1, PHF24, TEDDM1, CBR1, KIDINS220, DDI2, SEC11A, HACL2, OCM,
SEMG2, TYW2, SPNS1, CPT2, METTL9, CD55, LTA4H, SYT12, SP7, PMFBP1, TNFRSF14, CACNA1C, GRINA, TMEM247, PTRHD1, SEMA3E, MINDY3, OR7G3, NPHS2, GTF2H5, SERAC1, CXCR4, ZBTB17, GRIK4, RGS18,
PGPEP1L, SEC14L3, PTPRE, SHOC1, OVOL3, SLC39A11, DUSP9, OR1A2, APH1B, ASMT, METAP1D, RARB, R3HDM1, ZRANB3, SELENOT, VSIG1, BRCC3, UBE2G1, POM121L12, BPIFA1, OR6B3, ST8SIA3, NPRL3, SUPT6H, MROH2A,
SLC30A8, USF1, PHF8, TTLL13, OCA2, TFAP2B, ARHGAP18, MCMDC2, OR52R1, PPP2R2A, C1GALT1C1, BMP10, TMEM39A, OR5K4, NECAP1, RNF133, ANXA10, STARD3, CCL5, RBM8A, PSTPIP2, ADAT3, PEG3, ETV3, ZNF180,
GRIN2B, ABLIM1, HP1BP3, MUC20, TOMM7, DAXX, ITGA10, CORT, KNL1, CNTNAP4, RETNLB, SPATA16, TSR1, TMEM120B, RNASE9, TUBB3, FKBP15, PACRGL, ZNF747, ORAI3, KPTN, PRKCQ, OMG, IGHMBP2, MRPL21,
ALDH7A1, PTBP1, PIGK, ALDH1A1, PLXNA3, LRGUK, GPR137, DHX15, GPR171, OXT, OR52J3, CES4A, SLC16A1, PKM, UQCRQ, ABCC1, EXOC4, TOMM20, HBS1L, LUZP2, SNRPN, CLASRP, CHAMP1, NUP210, AQP12B,
PEX2, ESD, PUDP, SCARB2, CIMIP7, H2BC5, RNF121, RAB22A, CCDC71L, GSKIP, IL31RA, FRRS1, ADH6, PCDHGB5, PLCXD3, GPATCH4, CXCL10, NDUFAF4, COL1A2, ARHGEF33, IGFBP5, IPCEF1, NABP1, ANXA8L1, PHYHIPL,
TAS2R3, TKTL1, AHI1, ACSBG2, TMEM87A, KRTAP7-1, RNF216, DHX38, TRIM6-TRIM34, MED12, PANK4, ZNF146, CHODL, TCEAL1, TCEAL6, OR4C45, EPGN, PCDHA9, HSF1, HBA2, ZNF334, RAB11FIP4, SLC39A12, HSBP1L1, SPATA17,
CDKAL1, SPRR3, GDNF, CHGA, FBXL19, WNT10A, ECI2, CSPG5, LYZL6, PPARGC1A, PDE6B, SMC4, ATG4A, SLC12A3, FRAS1, KIF3C, PICK1, TAAR8, LRRC38, MAGEB2, EHD2, SECTM1, OVCA2, MTCL3, TEX101,
EFCAB13, CRYBA4, ATXN1L, BCL2L13, SPMIP1, SYNDIG1, BAD, GPR34, CFAP73, MED27, FEN1, S100A11, SLC12A8, ZCCHC12, SRFBP1, RGS16, PCDHA1, THAP4, TMEM176B, REPIN1, POLE4, ODAD3, ACTL10, REG1A, KRT39,
FNBP4, ICE1, GNA13, DPYSL5, ROBO2, RFXANK, RAB3GAP1, BCHE, ACOT1, RNF7, LARP4B, CXCR5, SLC39A7, BDKRB1, PTPN20, ZNF202, DDX47, BLM, RMP64, OCRL, OR9I1, PEX19, ADGRB2, PPM1J, PDSS1,
IL21R, GNRH1, NECAB1, ZBTB34, C1D, TTC39A, SGMS2, MS4A12, RETSAT, CARD19, NTRK1, VGLL3, GPR39, RBAK-RBAKDN, TAGLN3, ZKSCAN2, OR10Q1, CLDN18, SLC22A13, MITF, CLDN20, PRICKLE1, STYK1, PPAN-P2RY11, WFIKKN2,
ABCG8, OR2A1, CDHR4, MYEF2, OR4N5, FAM169A, PRR30, OR1B1, SERTAD3, PTGFRN, SLC35F5, TAC4, ZFP36L1, GBP4, NUTF2, FCRLB, CAVIN3, GNB5, TMT1A, RPS15A, DHCR24, KPNA2, SLC27A2, HOXA5, ACER3,
HIKESHI, ATP6V0D2, TMPRSS15, ERAL1, OR56A4, KRTAP5-11, ANGPT1, SLPI, TMEM106B, MPEG1, MAGEE2, FAM180A, MRPS31, KCTD11, R3HCC1, RRP9, HSD17B10, USO1, NR5A2, ASPRV1, PNPLA8, SH2D7, SHLD1, ANGPTL8, TIE1,
DLC1, FBXO16, PPP1R2B, BARHL2, FFAR1, TSLP, RHOJ, THY1, COL3A1, KCNK2, H2BC18, RNF103-CHMP3, CRYAB, ZNF445, NANOS3, SCHIP1, OTOA, MAF, TRIM26, CH25H, COXFA4L2, OR51Q1, ZBED3, DORIP1, CTAG1B,
EPCAM, METAP1, PRKD2, PLAC1, STAG3, ZNRF2, OR2T7, HCAR3, ZNF346, POLA1, ZNF770, SLC7A8, CDK16, RPLP1, GPHA2, MIGA1, DGAT2, TESK1, DDX46, CADPS2, PEX12, BATF2, HPGD, NHEJ1, ABRAXAS2,
SRCAP, CHST9, CCSER1, KCND1, CHCT1, RSBN1, METRNL, ZNF382, GPC2, CRYGB, GIMAP6, OR5T3, MRPL52, PXMP2, LRRC49, PEBP1, TNNI1, TRABD, UBE2V2, MROH2B, OR52B2, GAPT, PER1, XKRX, OPN1SW,
VSIG2, CCAR1, FBF1, DENND2D, CCDC190, TRIM2, ADAMTS16, TMEM174, ABHD17A, DSPP, EMC2, NAIF1, TERF1, EPS8L2, LYPD8, S100A5, TAAR1, GNB1, CDC34, BMP7, TRDN, HM13, NOXRED1, POLR1B, EXPH5,
SPPL2A, AADAC, INS, ADIPOR1, ELL2, ABI2, RNF224, CTXN2, ERI3, TYR, OR2A14, H1-1, SSPN, GSTP1, TSLIG3A, GTPBP3, SLC5A9, MXRA8, SRI, FSD2, MYT1L, AQP2, RAB9A, ATOH7, KCNJ1,
BCL11B, KCNH8, LMBRD1, OR1R1, THOC7, USP39, CEP83, APOD, PLA2G2E, MS4A18, TRPV2, ANXA13, CD8B2, PHYKPL, DLST, USP9Y, NUTM2F, HNRNPD, PLPPR3, TNXB, FBXW5, QPCT, TRIM46, PCDHGA5, SFRP2,
TDRD9, COA7, SYCE1, OR1Q1, VBP1, IL33R, NDUFB10, BTG1, OR1J4, BTG4, OR4E1, IL3, ITGA9, TMEM52, NTNG2, PDHX, SIGLEC9, OR51F1, STX1A, PCOLCE, URB1, SYCP2, FAM133B, SEMA7A, USP32,
TNKS2, SH3D19, TNFAIP2, ADAMTS13, RPA3, UMAD1, YY1AP1, GPR35, NACAD, RAB33B, C4BPA, MRPS16, HNF1A, LY6K, MBOAT1, GARIN4, SLX4IP, MKKS, SPIB, TBC1D24, KIFBP, REPS1, FUT7, AK1, PPFIA3,
CDC16, DNAJB5, NMRAL1, RPL22, TRIM32, STARD8, MSMB, MYH6, MRPL58, DNAJC5, PDE8B, CCHCR1, ABI3BP, ASCC2, LMBR1, FAM13C, VPS52, SLC10A4, ANXA6, SNX6, INPP5B, SLC9A7, AASDH, POC1A, IL2,
SPAG9, FCER1A, ICOS, MARCO, EPYC, OR9Q2, CALR, RSRC2, TAGAP, FKBP7, DRC9, ST20-MTHFS, FBXO7, KNTC1, SMIM29, CLSTN3, CMTM3, CPNE7, ZKSCAN7, ORM2, QRFPR, TGM4, GSTM3, CD36, DNASE1L2,
DENND10, PTPMT1, SHB, CD53, IL4, MTNR1A, PRPS1L1, MMP28, ATAT1, DAGLB, CHST7, ARHGAP29, CT45A10, SMYD4, CLEC4M, AKTIP, OR6K6, HDDC2, PPT1, MACC1, AK8, SYCE2, TRIM5, SGK3, PPP2R2B,
SACK1C, SLC22A5, TSC22D4, INHBE, LMAN1, TRIM54, TMC3, HOOK1, IZUMO1, LIPG, HLA-DOA, ELANE, CDC5L, ZNF689, TOP6BL, RRP1B, SF3B3, COG4, OR4D5, CTNNB1, ITIH4, COQ5, ZNF226, ZNF286A, DYNC2H1,
DCUN1D5, SPINT4, NXPE4, AVPR2, AGER, TUSC3, MAP3K11, PCNX3, FZD9, IFI44L, CDX4, KDM6B, SLC35B2, LPA, MTG1, HSPA1B, CD34, SLC6A18, KRTAP27-1, OR10Z1, KRTAP16-1, MRGPRE, RETN, DRD4, CLIC3,
NOX1, VILL, UXT, OR11H4, ZNF775, VRK3, GPD1, COG1, GNG3, TNFRSF18, TECTB, NPDC1, ARHGAP33, RTL8C, S1PR4, FAM50A, PPY, LMTK2, TMEM242, SPARC, PHF12, AXIN1, TSPAN10, FOXI2, MED13,
FBXO46, RNF10, BEX2, PRMT9, TMEM223, SLC44A1, COPS3, ANO3, HNRNPC, SLC33A1, NHSL2, ING4, OR4C16, CTCFL, GPX6, FNDC9, OIP5, NUSAP1, TLR7, CNOT10, CKLF, OXA1L, CEP135, LRRC41, PLG,
VEGFD, CDIN1, SLC10A5, LGALSL, SKA1, ANAPC7, PROC, NFYB, HSD17B4, SCFD1, ARID4A, KRT27, TMPRSS5, ID3, DEDD, BCL9L, WDR55, PCF11, MAEA, ACRBP, ZNF519, PSMA7, CC2D2A, STIM2, IL21,
PLK4, AKR1D1, C8A, NSD1, TEKTL1, TEX46, FDFT1, OR8D4, TINAG, OR5M9, PSME1, RBM19, GCA, SMPDL3A, SMIM26, RBM44, SPON1, RAD23A, TNNC2, MMS22L, STAMBPL1, SF3B2, FAM124A, PIK3C3, MTF2,
TAF7L, ARHGAP40, SDF2, MED24, IFT56, PFDN5, TBC1D14, KDM4C, SGSM1, BCL2L12, CCNT1, SPMIP11, TOM1, MRPL42, GHITM, MED7, FYN, EFCC1, LEAP2, DRG2, TMEM232, RBM22, DDX17, TSGA10, ISY1-RAB43,
TMEM208, PSMD10, GOLGA3, DUS4L, COG5, JSRP1, RLIM, AMACR, CEPT1, DRAM2, DMRTA1, CSPG4, CIMAP1C, DCAF17, ESX1, OST4, DERA, OR2B6, PCMT1, LATS1, TNFSF18, IFNLR1, LAIR1, CHMP1B, KLKB1,
NIT1, PFDN2, TAS2R4, BTK, TXNDC15, XPOT, BMP5, RIMOC1, ASB14, BLTP3B, HLA-DMA, ZBED6, ZC3H11C, ARID3A, DOCK1, ADAM29, UBE2U, HAPLN2, SEC16B, NASP, VEZT, MKLN1, PLPBP, ARHGEF7, ZBTB38,
ANKFN1, RIIAD1, FHL5, CHCHD1, HOOK3, PRPH2, TMEM128, P2RY10, BANF2, USP9X, TSPAN9, RNF145, BOP1, ERI1, GARRE1, ZFP92, OR5F1, WBP1L, TSNAX-DT, DDX11, ZNF800, CYBB, NXF3, WDR17, OR8I2,
LMTK1, TGM7, SSBP1, TMPRSS12, SH2D6, EIF4E1B, GPATCH2, LARS2, LAMTOR3, CELA3A, TBR1, SLC2A10, PRX, GPR33, NLRP10, NVL, NTMT2, RUNDC1, IMPDH2, PAFAH1B3, CCL24, SCN3A, FANCD2OS, AGA, CNTLN,
TMPRSS11D, GRAPL, SPAG16, NR1D1, MANF, PLPPR5, MRPS14, UPK3B, ZNF260, KIAA0319L, NCDN, NDRG4, PCDHB12, PAQR6, ASDURF, OR6B1, CENPQ, PROKR2, NMT1, DCAKD, NRAS, ASGR1, SLC5A10, KBTBD6, TRPA1,
FIS1, DOLPP1, SPMAP2, JDP2, MRPS34, WDR49, AGL, BLOC1S6, EPHA2, SPATA31H1, ATP6V0E1, DVL2, NQO1, PCDHGA6, TTC23, CRIM1, MYOD1, MTMR10, JMJD1C, TMEM50B, ARID3C, ANAPC4, CACNG3, MAPKAPK3, YEATS4,
OR10AD1, YARS2, ZNF341, ABHD1, SAFB, SAFB2, PSMB11, DPEP2, CDC37, SCYL1, MTPN, OR2K2, CEP72, ELF5, SAAL1, CNTN2, COX8A, MMAB, CTSS, ICMT, WDR82, MRPL40, ECI1, SYP, MARCHF2,
SMOX, DPPA4, TMEM176A, NCBP1, NEURL4, CRYBB2, PTGER2, NOPCHAP1, PSMC4, CERS6, WDR20, CFAP119, XRN1, MUC16, SAXO6, GRAMD4, INTS8, RCAN2, HDGFL2, LIME1, SLC36A3, COA4, OR4C6, DLK1, CAPN13,
TLN2, DGUOK, CTSH, ELMOD3, CEP43, NGEF, LCP2, STMP1, ADAM18, CD180, TCEAL7, COL1A1, EIF4A1, SLC2A2, KRT33A, HGD, OR4D1, USP29, SPAM1, NELFA, CDK3, ZBTB25, BORCS5, CLDN9, SLC9C1,
FLYWCH2, NEIL1, CLEC3B, POLR2K, CFAP161, TCP11X1, RUVBL1, PCDH11Y, MICA, DCLRE1C, GRIA1, SYVN1, SVBP, KRT5, SMCR8, TOP3A, CDKL3, SMIM47, GPER1, MCC, TANK, ZFAND1, SLC19A3, PDXP, VWA2,
OSGEPL1, CTSK, SDR42E1, TIGIT, PLA2G10, TXNRD3, CHIC1, STIL, IFT38, ZNF449, TNNC1, MLC1, ACOT11, FOXB2, IHO1, DEFB115, MMD, IFT80, MYC, FARSA, FOSL2, PTPRQ, FAM81A, ZNF574, SNAP25,
ENTREP3, LMF1, HSD17B14, PIGN, SPRED2, SFSWAP, GPR107, CIB2, ATP6V0C, TIPE2, CHP2, KCNJ13, G6PC3, OR9H1, UBR1, SETD1B, ASPA, CD300E, BTG2, SLC7A4, NME7, PITPNB, RNF8, SMIM40, NDUFA6,
FAM229A, TSSK3, IL1RN, BTF3L4, TMEM217, SLC12A1, PSAT1, CD83, MAGEH1, OR4Q3, RNASE1, TK2, TAS2R40, ASPSCR1, SLC9A4, TMSB10, VGLL2, KLK10, HPGDS, CA8, ARHGAP17, GCNT1, TUBA1B, SRGN, DCP2,
NTPCR, LSM4, RGN, CA5B, PTPRZ1, USP28, FAM178B, GDI2, INSIG1, HIGD2A, POLH, NOP16, IL6ST, AEBP2, ASCL5, ARK2C, TRHR, DSCAM, MZB1, ZNF561, FARP1, RBPJL, SPATA13, CACNB3, EXOSC10,
ZFC3H1, THAP2, TOR4A, PLA2G7, ERICH5, BCL7B, COX7A2, TIMM21, SIN3A, CD200, CLDND2, OR2D2, NEFL, ITGA1, SFRP4, TRADD, FBXL8, ACCS, ZFYVE26, ZMYND12, LHX6, ARL5C, IFNG, LANCL3, FBXO17,
HEXA, POLDIP3, PRKAR2B, LRRC74A, ANGEL1, SND1, NDUFA1, ST6GALNAC3, PDGFRA, SLC2A5, ATP5F1D, RXRB, TFB1M, GNAT2, CLEC4A, KCNS3, WARS2, NANOS2, ASB9, ABCA6, PATL2, IGBP1, TERB2, NAP1L2, SLC31A1,
OR1S2, TAS2R16, PCBP4, C1QTNF6, CKS2, TTC1, STAM2, GTF2H4, OR13A1, DNASE1, LEPROT, GSX2, IGSF8, APLNR, ATG2A, MAP3K21, DYNLT1, XKR6, TMED1, MCIDAS, BRAF, OOSP2, PGK1, ZBTB7B, OR5V1,
TNIP1, PLA2G12B, ZFP36, BCL2L14, BCL10, IQCB1, STRN4, OCEL1, PLA2G2F, GPATCH8, KLHL15, B3GALT2, LAMA1, STAT1, ZMYM6, RAB17, KLHDC2, NFRKB, CTNNBL1, NCR1, HTR2C, STRIT1, RSRP1, XTBD1, CRTAC1,
HOXC6, COL6A5, DYTN, PTPN22, OR52E2, KASH5, TTC38, TENT5B, GLRA2, GGN, OAS2, CSTPP1, MYOC, MYO5A, TSPAN13, WDR44, ZFP2, USP47, PNISR, UBL5, TBCC, CABP5, PKIA, PTGER4, NHLH1,
ATP1B2, GPR160, ELP5, CLEC2D, MYRFL, TTLL8, BRINP3, OLFM4, PHLDA1, HRC, SRGAP2, SSUH2, ASRGL1, AGGF1, ARHGEF10, RBM45, HS3ST1, UNC119B, SNX29, E2F7, LSM5, TSHZ1, FCRLA, CD163, ERFE,
SLC7A1, DENND5A, RAD50, RABGAP1, ZBTB26, ZBTB6, AP3D1, TMEM181, MFAP1, NINJ2, RAI14, ZNF106, NSUN5, ZNF322, CEP126, DEFB135, FAM110D, PTK2B, IFT70B, CCNB2, RPL27A, PPP1R3A, NALCN, ETNPPL, PPM1A,
SLC16A5, SACK1F, HDAC9, CSAD, CEP152, MBD3L5, OR2D3, HPCAL1, IDI2, AKAP11, PDCL2, DEFB105B, SLC39A4, MYBPC2, UGDH, MYH3, FERRY3, ATRIP, FOXO6, TRPC7, PIK3C2G, TEX11, ACAD9, PPP1CA, WDR48,
CYP4F2, KDELR2, MTX3, AADACL2, RAPSN, PTRH2, KIAA1958, PHKA2, CDK14, HTATSF1, DNAI7, RPL7A, MED22, SASH3, COL9A1, IAH1, VRK1, ZNF397, OR5J2, ARHGEF37, DCTN4, OR51M1, BMP3, PTER, DHRS11,
TMEFF2, IMPG2, HAUS7, FASLG, ODF2, ALDOB, GPR149, AMZ1, ATP8A2, TK1, AFMID, FCGR2C, CAMLG, OR52W1, ORAI2, FAABTP, EIF3M, RNF34, PARP11, SPA17, KLHL4, SPACA1, CNGA3, OR8K1, RAB7A,
OXCT2, GCN1, MRGPRD, TRPC5OS, PAQR8, OSBPL6, HECTD3, RASA4B, SPINK8, TOPAZ1, TEX13D, MFF, MEAF6, ESCO1, DIP2B, WBP1, ZNF280D, RASGRP4, TM4SF1, LCOR, LRFN1, A1BG, KRT75, RPL29, ZNF365,
MARVELD2, PRKAA1, PCBD1, SLC35C1, SCD, IL12RB1, ZBTB5, SPEM1, TCEANC, SERBP1, LETMD1, HYKK, CD19, STON1, INSL3, ATP13A4, BBC3, RND2, OAZ1, GRID2, GNPDA1, NIPSNAP3A, SOX2, METTL3, KIRREL3,
OTOS, UNC5CL, FGF12, TTF2, RIPK2, CCDC25, IL2RG, PACSIN1, SKP1, COQ10B, ASS1, XIAP, CTNND1, MAPK1IP1L, KIAA1549, C5AR2, C1QA, ZFP1, TMPRSS13, ITGA11, DPEP3, CRYZ, RTCB, RFX5, SYNGAP1,
EGLN2, SLC18B1, SLC22A2, TTC9C, HNRNPUL2, HMGCL, FPGT-TNNI3K, DHRS3, NDST2, TSPYL2, FKBP1C, THAP1, OR10G3, REXO2, ATP5IF1, PRR12, MAB21L3, LANCL1, DHRS7C, ARPC4-TTLL3, TMEM47, SEC14L2, NOL10, ACVRL1, SYSRN,
ZFAND3, ATG10, GSG1L2, CHD7, PDCD1LG2, OR11G2, ZZZ3, ACTR1B, QTRT2, PSD3, PDZD9, JADE2, RSPH6A, RNF220, SEC23B, CARD6, CIROZ, OR10G2, NLRP2, TAF6L, IL11, TMEM190, LIN7C, OSCAR, LIPC,
POLR2J3, THBS1, CRTAP, GRXCR1, TOPORS, PRKAA2, IFI44, GLRX3, TRMT2B, PAM16, EPB42, TYROBP, NCKIPSD, NKX1-2, WDR75, IRAG2, RGS3, SEPTIN3, COPS2, PTPRC, BLOC1S5, HLA-DQB2, ZNF532, BUB3, BRD1,
PASD1, MBNL2, WDR6, ZNF473, SLAMF1, RAB9B, HDDC3, EPPK1, GABARAPL1, SH3TC1, COPS4, CLEC2L, CUX2, SEPHS1, CLK4, SLC39A2, MSTO1, SLC26A6, VSIG10L, GALNT18, MORC1, ZMAT4, OR2W3, SHQ1, DEFB4B,
SPEM3, PGLYRP3, SPAG17, RSPH14, ATP6V0A1, DDX51, NDUFB8, NOC4L, GFUS, FKBP11, AFG1L, ZFP37, ZSCAN18, KMO, CDH15, TRIM38, YPEL1, KRTCAP2, SH3GL3, CYS1, FNTA, TMEM43, CLCN6, CCDC43, GHDC,
CCDC198, ADHFE1, FAM193B, RREB1, SYT1, WDR83OS, PREX1, GPRC5D, PPP4R3C, P4HA2, OTX2, EOMES, PATE4, TULP4, ZDHHC14, UBA1, TRAF5, COX7A1, NPC1, RIT2, SF3B6, PRR5L, C1QTNF3, RUVBL2, CZIB,
UBQLNL, SAMD3, CCDC180, ATPAF1, GPR151, SMYD1, OR10V1, RNF148, ARMH2, TMCO4, GJA3, JKAMP, BRMS1L, KCNE5, TEX50, TOP3B, IL7, CLHC1, RPS27A, OR6Y1, CERT1, CFAP77, U2AF1L4, PSENEN, SYPL2,
SNN, ZNF830, CCT6B, GNG8, AUH, FOXD4, FRZB, FASTKD1, CEP20, GBX2, SPICP3, NCF1, OTUD6A, PIWIL4, S100Z, MTFMT, SLC7A13, PLA2G2A, ATXN7, KIF20B, PCDHA10, OR6S1, OR5D14, ATP2B4, GNE,
JPT2, STK31, PAIP2, SLC1A3, PPP1R14D, PLP2, B2M, ALOX15B, CNKSR1, PKN2, LCTL, HLA-DMB, SLC25A5, SPDYE21, QTGAL, EPHA10, PCDHA6, ACSBG1, NUP160, CST3, CYB5R4, HAGH, RBBP8, RAB29, KITLG,
RHPN1, SUSD2, MFSD8, ABHD18, MOXD1, CEL, PARVB, WNT5A, TRH, PROX2, ADCY8, LSMEM2, PMVK, NUDT17, FAM8A1, LNX1, CWF19L2, ZC3H18, CCNYL1, GPR62, TMEM233, UNC93B1, OR13C8, SULF1, CENPH,
PATE1, MRGPRG, DNMT3L, HLTF, TRIM35, FBXO31, POLR1D, CHPT1, INTS2, OR10D3, MYO3A, SMAD6, IL10RB, MGST2, RHOC, MNS1, CHST14, NDUFA2, CDK5RAP3, VPS33B, RBPMS2, TIPE3, FAF1, CLSTN1, TTPA,
B3GAT3, AKAP13, RAD51AP1, FCAMR, POPDC3, LRTM3, THRA, HERC4, NDC80, SMIM10L1, SETD6, AIFM2, LRMDA, SLC22A6, DCDC2, SPOCK2, NANOS1, SLC10A1, CD59, TUB, ALS2, INF2, MYF6, USP48, SSR4,
IDH3G, PLEC, ZNF687, IQGAP1, GKN1, ZNF248, PATE3, BTNL2, TAPBPL, IFIT2, SGSM2, ERAP1, APP, TENM4, ZNF892, COL27A1, COQ8B, SIX1, KLHL6, CFAP107, DCTN5, PALB2, OLFML3, GRM1, MAP3K12,
TCF19, LY6G5B, LZTFL1, PCDHB7, PPP2R1B, CHRNB4, PUF60, EIF3I, TMEM234, AGMO, SDE2, NSMF, CNDP2, CLDN11, PLGRKT, ROBO1, SLIT2, TRIM55, SPATA25, THEM6, ATP1A3, RPS18, SLC35A1, SIAH2, NFATC4,
DRD3, NUCB2, CATSPERD, MAPK8IP1, MYO1E, PTCD3, HEATR9, LAMC1, ADAM12, ARID5B, PNPLA5, PRIM2, BSX, IGSF1, HSD3B7, VPS11, MATN2, HORMAD2, SNTN, RALYL, MEF2B, LOXHD1, CMC1, CASP14, SGCG,
BORCS8, ZC3H12B, GJD4, PLA2G4F, REXO1, RWDD2B, BAIAP2L1, DIRAS1, GDF9, TRIM29, CCDC177, CHN1, MAGEB5, STAT5B, RINT1, METTL13, CEP131, SUPV3L1, OR51D1, EFCAB5, CORO2B, MGMT, RTF1, SNU13, UBE2L5,
OLAH, GPAA1, PTOV1, RGS8, NHLRC1, NDUFAF6, SLAMF7, ZCCHC2, IRX4, GIMAP7, COX6A1, PCK2, AQP7, UGT1A6, SERTM2, CPT1A, UBXN2B, NLRP2B, TREM1, DSE, OR5W2, RDH8, RAB39B, TRNAU1AP, OR52I1,
MAPRE2, TMEM231, VWC2L, IRF7, ZFR, GLYR1, DEFB136, SMG6, SRR, ZDHHC15, ANKRD34B, FGG, MSS51, MED10, DECR2, HOXD1, PCSK2, RBM17, PCDHA5, ADAM32, DYNLT3, SDC4, DOCK2, PSMA8, IL17RE,
LIN37, FGL1, RNF212, HSPA12B, ALS2CL, TMIE, RBM15, SLC28A1, MMP12, INTS7, TOM1L1, HTR3B, CA9, IL18R1, CD1D, PEPD, IGFALS, TSR2, NPPA, ACTR3B, PCDHGA10, RALGDS, XNDC1N, PTGES2, TMEM45A,
DDO, OR2L13, GFAP, UCHL1, DNAAF11, RHBDD2, DNAH3, OTUD7A, ANXA3, CWC25, MSTN, PHTF1, ETFB, YIPF2, TIMM29, HSPBAP1, NKD1, TUBA1A, NMUR2, PCDHGA1, WDR35, CCDC112, OR4C3, DDIT4L, POLRMT,
FSHB, GCNT7, DCP1B, PLAC8, CPAMD8, GK5, OR8A1, MADCAM1, CAVIN2, ATP9A, FUOM, RDH5, ETV3L, PRKD1, OLFML2B, ALOX15, CLPS, OR52N4, HOOK2, RPP30, TUBB6, ARAP3, ARHGEF15, POLR2G, NDC1,
TNFRSF4, ABCE1, ANAPC10, ZFYVE9, LMO3, SLC5A2, RNF213, POLD4, SLC9B2, CALCA, KRTAP5-2, POLR2I, SMIM12, STK33, SSTR5, CHFR, SLCO5A1, HES2, TESPA1, HAUS1, ATP5F1A, ACKR1, WDR46, ZMYND10, LIN52,
FCRL1, CRADD, EXOC3L2, RPS16, OR1F1, GATD1, PDE6D, TPTE, SIVA1, PDPR, ELOB, PAGR1, ARMC6, IL2RA, LAMA5, ODAM, GTPBP1, LDHAL6B, PLIN4, NCOA3, DNASE2B, CCDC88A, ZZEF1, PEMT, CALB1,
CCDC184, SMPX, RARRES2, NCK2, GATB, KLHL24, URM1, ISOC1, TBC1D23, DUOX1, GEN1, SMC6, FXYD2, ITIH5, PSMD11, CYP4F8, EXOC3L4, OR4D2, LY9, CFAP221, EMCN, FTSJ3, PSMC5, NSFL1C, CD2

Set: Yy1
YY1 transcription factor. YY1 is a ubiquitously distributed transcription factor belonging to the GLI-Kruppel class of zinc finger proteins. The protein is involved in repressing and activating a diverse number of promoters. YY1 may direct histone deacetylases and histone acetyltransferases to a promoter in order to activate or repress the promoter, thus implicating histone modification in the function of YY1. [provided by RefSeq, Jul 2008] (NCBI Entrez Gene Database, 7528)
Link: https://ncbi.nlm.nih.gov/gene/22632
